Transcription factor: SMAD4 (SMAD family member 4)
Species: Homo sapiens
Database: ChEA3 tissue library, cervix
Content: genes co-expressed with the factor in samples of this tissue

Co-expressed genes (300):
MEX3C, CCNY, RAP2A, ASAH2B, CSNK1G3, DESI2, ZMYND11, SH3GLB1, USO1, GNG12, KLHL5, AIDA, PTGR3, YES1, CCNI, FIG4, SEC24B, WDFY1, ASAH2, LEPR, KDSR, C4orf46, PCNP, SLC30A9, VEZF1,
G3BP2, UBE2H, HEBP2, FNBP1L, SOCS6, TRPC1, HERC3, SEPTIN2, KLF12, KYAT3, ANKIB1, RCBTB1, NUDT21, LCA5, VN1R83P, KIF5B, HPF1, MIB1, ADH5, CSDE1, CPOX, SUGCT, GNPAT, ZNF420, VAMP4,
REPS1, UBLCP1, SMARCA5, CGGBP1, CTD-2623N2.3, KPNA3, DSTN, DYRK3, ZNF443, ARL6, CUL3, ZFP69, ADD1, BBS7, UBE2R2, PHACTR2, ACTR2, PRKAR1A, PIP4K2A, COG6, CFAP97, MAP4K4, CMPK1, RWDD4, ZNF184,
ARPP19, GNAI1, TMEM184C, DZIP1, KLF3, ZNF134, AP3S1, ARFIP1, KATNAL1, FRRS1, HDHD2, ZNF879, SLAIN2, COPS8, ANKRD50, PI4K2B, SPIN1, ARCN1, ZNF776, LVRN, C18orf54, PPP2CB, KLHL27, EIF4EBP2, GDI2,
CORO1C, UBE2K, MARCHF5, HDLBP, NARS1, UBTD2, VTI1B, RAB28, SRP9, CUL2, UHMK1, MSRB3, TWSG1, EHD3, RAG1, SCYL2, RAB1A, CFH, C22orf23, ADNP2, C1orf21, ZNF730, FBXL3, SLC44A1, ZC4H2,
BMI1, RNF146, EPB41L2, TCAF1, IMPACT, TRAM1L1, CHMP3, SGCB, BP-21201H5.1, ZFP28, KIF2A, SESN3, SRPK2, EPS15, SEPTIN10, TBC1D1, KASH5, CDK19, DCAF10, HIBADH, GAB1, PKIA, GABPA, SH3RF1, TPT1,
KLHDC10, SYT1, ZBTB38, MCC, WASL, MTPN, ZNF146, SKA2, TPM4, SLC25A46, ZNF606, TSPYL1, FBXO11, VGLL3, OPTN, CPNE3, CCIN, CD24, ZNF532, TIGD4, ITGB1, GMCL1, CBX1, PCDHGA7, NANP,
DSTNP1, JHY, ATG5, PPP1CB, PJA2, USP12, NEDD1, PTPN11, TMEM263, ZNF287, HDAC2, MICU2, CCNG1, COPG2, EXOC5, CEP170, SMAD5, SSX2IP, TWF1, RBBP9, NFIX, BMPR2, ELOVL4, CFHR3, AZIN2,
TMX3, KIF13A, ZFP91, FKTN, REEP3, PPP4R2, PJA1, UBE2E3, TCF7L1, RNF11, RBFOX2, YWHAQ, PTMA, WDR26, SUCLG2, DENR, CLIP4, CUL5, KDM1B, PRELID3B, RBM17, LHFPL6, B3GALNT1, GOPC, CILK1,
RBBP8, ZNF781, ELK3, WWTR1, CLIC4, DTX3, SEC24D, HMGN4, RAB23, LLNLR-285B5.1, IL20RA, GNA13, RAB4A, ZNF436, LYSMD3, VAMP3, POLR1D, SH3D19, GNB1, OSBPL8, MANEA, EFCAB14, POLR3GL, ARL1, DKK3,
PGBD1, RAB18, TRIM60P18, ANGPT1, RAB6A, BIVM, FBXW11, ZSCAN23, ZNF491, SLFN5, HEMGN, RADX, FOXO3, PPP3R1, ZNF260, C12orf75, LPGAT1, SRPX, DPY19L2, PCDHGC3, LIN54, SRP72, RAP1GDS1, RB1, C5orf24,
RRM2B, SNX7, GNAQ, TMBIM1, CCNG2, RELL1, GOLGA5, SEPTIN11, RTCA, EDNRA, CRYBG3, PCDHB6, NTM, TBCEL, CRK, C6orf89, MBOAT2, YME1L1, ZNF112, PCDHB10, TMED2, SLC25A24, LANCL1, RAI14, PTPRA
